SGMS1-AS1 (Homo sapiens): relations recorded in curated interaction databases

SGMS1-AS1 interacts with VIRMA (BioGRID) [PMID 29507755].